Gene set: Impaired Skeletal Muscle Regeneration MP:0013239
Species: Mus musculus
Database: Enrichr library MGI Mammalian Phenotype Level 4 2024
Set type: genes associated with a phenotype
Resource: http://www.informatics.jax.org/

Genes (23):
- Fgf6 (fibroblast growth factor 6)
- Dysf (dysferlin)
- Plau (plasminogen activator, urokinase)
- Lama2 (laminin, alpha 2)
- Mbnl3 (muscleblind like splicing factor 3)
- Wfikkn2 (WAP, follistatin/kazal, immunoglobulin, kunitz and netrin domain containing 2)
- Arhgap26 (Rho GTPase activating protein 26)
- Mlx (MAX-like protein X)
- Kdm6a (lysine (K)-specific demethylase 6A)
- Foxk1 (forkhead box K1)
- Pax7 (paired box 7)
- Prmt7 (protein arginine N-methyltransferase 7)
- Barx2 (BarH-like homeobox 2)
- Ptgs2 (prostaglandin-endoperoxide synthase 2)
- Naca (nascent polypeptide-associated complex alpha polypeptide)
- Ano5 (anoctamin 5)
- Cebpb (CCAAT/enhancer binding protein beta)
- Wfikkn1 (WAP, FS, Ig, KU, and NTR-containing protein 1)
- Sox15 (SRY (sex determining region Y)-box 15)
- CCL13
- Foxj3 (forkhead box J3)
- Mrln (myoregulin)
- Ifng (interferon gamma)
